Organism: Xenopus laevis
Source: Gene Ontology annotations
Aspect: biological process
Evidence codes: IEA electronic annotation; IMP mutant phenotype; ISS sequence or structural similarity

Genes annotated directly (4):
- donson.L (downstream neighbor of SON L homeolog): acts upstream of or within, ISS
- atr.L (ATR serine/threonine kinase L homeolog): acts upstream of or within, ISS
- cep63.L (centrosomal protein 63kDa L homeolog): acts upstream of or within, IMP PMID:19182792; ISS
- chek1.S (checkpoint kinase 1 S homeolog): acts upstream of or within, IEA; ISS

Genes annotated directly: acts upstream of or within, IEA (11):
rad17.L, rhno1.S, hus1.L, atm.L, chek1.L, atrip.L, rad9b.L, atrip.S, rad9a.L, rad1.L, eif2ak4.L

Further genes annotated to more specific terms (18):
- tipin.L (timeless interacting protein L homeolog)
- abraxas1.S (abraxas 1, BRCA1 A complex subunit S homeolog)
- dtl.L (denticleless E3 ubiquitin protein ligase homolog L homeolog)
- clspn.S (claspin S homeolog)
- taok3.L (TAO kinase 3 L homeolog)
- babam2.L (BRISC and BRCA1 A complex member 2 L homeolog)
- fbxo31.L (F-box protein 31 L homeolog)
- plk1.S (polo like kinase 1 S homeolog)
- fbxo31.S (F-box protein 31 S homeolog)
- dtl.S (denticleless E3 ubiquitin protein ligase homolog S homeolog)
- taok1.S (TAO kinase 1 S homeolog)
- babam1.L (BRISC and BRCA1 A complex member 1 L homeolog)
- brcc3.L (BRCA1/BRCA2-containing complex subunit 3 L homeolog)
- prkdc.L (protein kinase, DNA-activated, catalytic subunit L homeolog)
- nbn.L (nibrin L homeolog)
- taok1.L (TAO kinase 1 L homeolog)
- taok2.L (TAO kinase 2 L homeolog)
- ccnd1.L (cyclin D1 L homeolog)

GO term: DNA damage checkpoint signaling
A signal transduction process that contributes to a DNA damage checkpoint.
Identifier: GO:0000077
Synonyms: DNA damage checkpoint; signal transduction involved in DNA damage checkpoint
Parent terms: is a DNA integrity checkpoint signaling; is a signal transduction in response to DNA damage
Child terms with annotated genes: mitotic DNA damage checkpoint signaling (20)
